Organism: Macaca mulatta
Source: Gene Ontology annotations
Aspect: biological process
Evidence codes: IBA biological aspect of ancestor

Genes annotated directly (2):
- NUP160 (nucleoporin 160): involved in, IBA
- NUP98 (nucleoporin 98 and 96 precursor): involved in, IBA

Further genes annotated to more specific terms (5):
SUN1, MAJIN, TERB2, TERB1, FBXO47

GO term: telomere tethering at nuclear periphery
The process in which a telomere is maintained in a specific location at the nuclear periphery.
Identifier: GO:0034398
Parent terms: is a telomere localization
Child terms with annotated genes: meiotic telomere tethering at nuclear periphery (5)
